# mesenchyme of degenerating paramesonephric duct of male

Organism: Mus musculus
Source: Alliance of Genome Resources curated wild-type expression
Aspect: anatomical structure

Genes expressed here (1):
- Amhr2 (anti-Mullerian hormone type 2 receptor): (TS23, knock-in reporter) PMID:18213646; (TS22, knock-in reporter) PMID:18213646

Identifier: EMAPA:35558
Parent terms: is a male reproductive system mesenchyme; part of degenerating paramesonephric duct of male
